Organism: Homo sapiens
Source: DisGeNET, all sources
Class: Pathologic Function

Score 0.3 or more (3):
C5, GSK3B, IFNG

Score 0.1 to 0.3 (8):
CFB, BRCA1, F5, JAK2, MEFV, MVK, TNFRSF1A, TMEM67

Score below 0.1, mostly text-mined (4):
- FAS (Fas cell surface death receptor)
- FASLG (Fas ligand)
- TNF (tumor necrosis factor)
- RIPK2 (receptor interacting serine/threonine kinase 2)

Disease: Peritonitis
UMLS: C0031154
